# TG(20:4(5Z,8Z,11Z,14Z)/18:3(9Z,12Z,15Z)/18:3(9Z,12Z,15Z))

Organism: Homo sapiens
Source: Harmonizome dataset HMDB Metabolites of Enzymes
Set type: metabolite
Association: protein-metabolite associations by manual literature curation
Measurement: association by literature curation

Genes (34):
LIPC, CES1, APOA4, DGAT2, SLC27A1, LIPG, PNPLA4, PNLIPRP2, CPT2, P4HB, MOGAT2, CPT1A, APOA1, PNLIPRP1, PNPLA3, LIPF, PLB1, CPT1B, LPL, APOA5, CETP, LIPE, LIPA, APOC3, MOGAT1,
DGAT1, CEL, MOGAT3, APOB, APOE, MGLL, CD36, MTTP, PNLIP

Link: http://www.hmdb.ca/metabolites/HMDB54269
